ETV3 (ETS variant transcription factor 3)
Homo sapiens, ChEA3 tissue library, lymphatic

Content: genes co-expressed with the factor in samples of this tissue

Co-expressed genes (300):
TP53BP2 BRAF PPTC7 B4GALT1 PRDM4 CCNT1 MXI1 ARID5B ZHX2 GNA13 GATAD2B DNAJC19P5 KDM6B RAB21 PATL1 NR4A2 CCNI RNF38 ZSWIM6 SLAIN2 OXSR1 OTUD4 KAT6A TAB2 WAC
HLA-U SMAD3 ELF1 CDR2 BRPF3 SETD2 BAZ1A SLC2A3 CD55 CSRNP2 KLF3 RRAGC EZR NCOA1 ABLIM1 ATP5MFP6 IGKV1-6 IGLJ3 TRAV12-1 KDM3A NFE2L2 SETD5 ATXN7 DNAJC21 HK2
PRDM2 HIVEP2 NECTIN4-AS1 CYP2F2P G3BP2 DDX18 AC074338.4 TRBV24-1 CCSER2 LY9 HIVEP1 RLF USP24 REL HOMER1 DSC1 SERPINB9 ZDHHC2 PRRC2C FEM1C ZNF398 DCAKD USP36 ZBTB10 RANBP9
AFTPH AC010733.5 TRAV8-1 PLAGL2 RFX7 TCP11L2 RP11-537I16.2 FGF9 VN1R83P NUP153 BAZ1B SPEN CXCL3 SCAF4 PRXL2C EEIG2 GAB2 IGKV3D-7 MEX3C SP1 AFF1 PNRC1 SESN3 NFATC2 SMARCC1
AC131263.1 TRAV38-2DV8 TSHZ2 NCOA6 TRAV29DV5 WDR44 SEC24B ITCH RP11-14I17.1 ETV6 HSP90AB1 CDYL RYBP IGKJ4 ZBTB4 RBM27 ICE1 UBE2R2 GOLGA5P1 UBE2V1P1 MTRNR2L11 RALGAPB RNMT ZNF609 WHAMM
RPL36AP33 SART3 ZNF165 ZEB1 CHD2 PPRC1 TXLNG BCORL1 MLLT10 CNST AC004824.1 AC004824.2 CXCL5 CTD-2010I16.1 PFKFB3 TRAJ35 KPNA4 PABPC1 TMCC1 HGSNAT TICAM1 ARRDC3 CTD-2017C7.3 RPL30 WAPL
FOXP1 KDM3B OR7E26P SESTD1 CXCR4 WDR82 CD44 RP1-128O3.5 STAU1 BACH2 BRD10 KMT2A CASC3 IGKV3-20 PHF3 CCR7 AHCYL1 ANKRD17 CCDC174 ZCCHC2 PHACTR2P1 TENT4B PHF12 SIN3A CDC42SE2
CDKN1B IGLV2-28 PDE4B IGLV5-37 MTRNR2L10 IL1B IGHJ3 CTD-2339M3.1 P2RY10 FBXO34 TRAJ32 UBL3 RP11-392O18.2 TNFAIP6 PPP1R15B RPLP2 TRAV39 AC005086.2 EREG GID4 N4BP1 FOSL2 NR4A3 CHRAC1 LHFPL2
RSBN1 RNF19B CDC73 CSNK2A2 PTBP3 OR7A5 ZNF331 PHF20 SCAF8 POGZ STC1 TTC3 MMP19 BACH1 AP000936.1 MED13 AGO1 YTHDF1 RP11-744K17.8 SRSF4 PELI1 TOPORS AIG1P1 RP11-1113L8.6 CSDE1
CHD7 RP11-603J24.9 SERPINB2 ZXDB MIMS1 IGHV2-26 ESYT2 TMEM39A SLC2A3P1 HMGN1P2 EPB41 RP11-113K21.1 ELK4 RP11-62J1.3 SFMBT1 KLHL24 NEFM MTRNR2L2 AC024060.1 PDZD8 IL1RN MYLIP CD300E AGFG1 IGHV6-1
UBE2H ZBTB21 USP12 GSPT1 MTRR IGKJ3 RPL39P28 PKNOX1 CNOT1 FAM168B PRPS1P2 SNX9 TCF20 SERTAD2 EP300 IGLV2-5 SIPA1L1 ZNF134 PLEKHA1 EPC2 SIRT1 NSD3 CNNM4 RP11-677N16.1 PIGCP1
IGKV1OR2-108 FPR3 PABPC4 ZBTB34 KLF7 MTRNR2L6 HABP4 GDF11 GPBP1 AFF4 NIPBL ITPKB DYRK1A TSPYL3 TPT1P10 IDS ERC1 IFT54 TOB2 TACR1 SNN NPM1P26 TPM3P7 RP11-162G10.1 PSME4
